# ATG16L1

Organism: Homo sapiens
Source: miEAA, NPInter mature

microRNAs (32):
hsa-miR-1224-3p hsa-miR-188-3p hsa-miR-31-3p hsa-miR-223-3p hsa-miR-493-3p hsa-miR-1184 hsa-miR-373-3p hsa-miR-30e-3p hsa-miR-2278 hsa-miR-483-3p hsa-miR-660-5p hsa-miR-548d-3p hsa-miR-30d-3p hsa-miR-2114-3p hsa-miR-142-3p hsa-miR-30a-3p hsa-miR-548b-3p hsa-miR-1294 hsa-miR-449b-3p hsa-miR-377-3p hsa-miR-616-3p hsa-miR-532-3p hsa-miR-202-3p hsa-miR-2276-3p hsa-miR-567
hsa-miR-875-3p hsa-miR-873-5p hsa-miR-1260a hsa-miR-1260b hsa-miR-4308 hsa-miR-329-3p hsa-miR-325
